Organism: Schizosaccharomyces pombe
Source: Gene Ontology annotations
Aspect: molecular function
Evidence codes: IBA biological aspect of ancestor; IC inferred by curator; IEA electronic annotation; ISM sequence model; ISO sequence orthology; NAS non-traceable author statement

Genes annotated directly (10):
- apl1 (AP-2 adaptor complex subunit Apl1): enables, IEA
- apl2 (AP-1 adaptor complex beta subunit Apl2): enables, IC PMID:19624755; IEA
- apl4 (AP-1 complex subunit gamma): enables, ISO
- apm3 (AP-3 adaptor complex subunit Apm3): enables, ISM
- end4: enables, IEA
- ent1 (epsin): enables, ISO; IBA
- ent3 (ENTH/VHS domain-containing protein Ent3): enables, IBA
- ucp7 (UBA/TPR/DNAJ domain protein Ucp7): enables, IBA
- vas2 (AP-1 complex subunit sigma): enables, ISO
- yap18 (ENTH/VHS domain protein): enables, IEA

Complexes and other annotated entities (1):
- Adaptor complex AP-1: enables, NAS PMID:19624755

Further genes annotated to more specific terms (2):
clc1, chc1

GO term: clathrin binding
Binding to a clathrin heavy or light chain, the main components of the coat of coated vesicles and coated pits, and which also occurs in synaptic vesicles.
Identifier: GO:0030276
Parent terms: is a protein binding
Child terms with annotated genes: clathrin heavy chain binding (2); clathrin light chain binding (1)
